Organism: Xenopus tropicalis
Source: Alliance of Genome Resources disease annotations
Evidence codes: IEA electronic annotation

Associated genes (3):
- mthfr (methylenetetrahydrofolate reductase (NAD(P)H)): implicated via orthology, IEA based on MTHFR (Hsa)
- f2 (coagulation factor II, thrombin): implicated via orthology, IEA based on F2 (Hsa)
- f13a1 (coagulation factor XIII, A1 polypeptide): implicated via orthology, IEA based on F13A1 (Hsa)

Disease: thrombophilia due to thrombin defect
A thrombophilia characterized by recurrent thrombophilia that has material basis in heterozygous mutation in F2 on chromosome 11p11.2.
Identifier: DOID:0111907
Synonyms: hyperprothrombinemia; prothrombin G20210a thrombophilia; prothrombin-related thrombophilia; prothrombin thrombophilia; THPH1; thrombophilia due to factor 2 defect
Parent terms: is a autosomal dominant disease; is a thrombophilia
